Gene set: Hypermethioninemia due to glycine N-methyltransferase deficiency ORPHA:289891
Species: Homo sapiens
Database: Enrichr library Orphanet Augmented 2021
Set type: genes associated with a disease
Resource: http://www.orphadata.org/

Genes (101):
- ANGPTL6 (angiopoietin like 6)
- SERPINC1 (serpin family C member 1)
- HDAC10 (histone deacetylase 10)
- C8A (complement C8 alpha chain)
- ASGR2 (asialoglycoprotein receptor 2)
- PROC (protein C, inactivator of coagulation factors Va and VIIIa)
- APOC4 (apolipoprotein C4)
- TMEM175 (transmembrane protein 175)
- CYP2D7 (cytochrome P450 family 2 subfamily D member 7 (gene/pseudogene))
- MST1P2 (macrophage stimulating 1 pseudogene 2)
- PNPLA7 (patatin like domain 7, lysophospholipase)
- TMEM86B (transmembrane protein 86B)
- C8G (complement C8 gamma chain)
- CDK3 (cyclin dependent kinase 3)
- TEPSIN (TEPSIN adaptor related protein complex 4 accessory protein)
- APOA5 (apolipoprotein A5)
- TOR2A (torsin family 2 member A)
- ORM1 (orosomucoid 1)
- DXO (decapping exoribonuclease)
- PEX16 (peroxisomal biogenesis factor 16)
- SERPINA11 (serpin family A member 11)
- PROZ (protein Z, vitamin K dependent plasma glycoprotein)
- APOM (apolipoprotein M)
- GCDH (glutaryl-CoA dehydrogenase)
- UCN (urocortin)
- ASPDH (aspartate dehydrogenase domain containing)
- PLGLA (plasminogen like A (pseudogene))
- HGFAC (HGF activator)
- SLC22A7 (solute carrier family 22 member 7)
- PHKA2 (phosphorylase kinase regulatory subunit alpha 2)
- ANAPC2 (anaphase promoting complex subunit 2)
- TMPRSS6 (transmembrane serine protease 6)
- ARMC12 (armadillo repeat containing 12)
- UROC1 (urocanate hydratase 1)
- NBPF13P (NBPF member 13, pseudogene)
- GNMT (glycine N-methyltransferase)
- ZGPAT (zinc finger CCCH-type and G-patch domain containing)
- MST1 (macrophage stimulating 1)
- CCND2P1 (cyclin D2 pseudogene 1)
- ORM2 (orosomucoid 2)
- APOF (apolipoprotein F)
- FAM229A (family with sequence similarity 229 member A)
- SELENOO (selenoprotein O)
- SYVN1 (synoviolin 1)
- MPND (MPN domain containing)
- TTC36 (tetratricopeptide repeat domain 36)
- SERPINF2 (serpin family F member 2)
- CYP2A6 (cytochrome P450 family 2 subfamily A member 6)
- F9 (coagulation factor IX)
- C8B (complement C8 beta chain)
- CNPY3 (canopy FGF signaling regulator 3)
- ACBD4 (acyl-CoA binding domain containing 4)
- TFR2 (transferrin receptor 2)
- LCAT (lecithin-cholesterol acyltransferase)
- INHBC (inhibin subunit beta C)
- OVGP1 (oviductal glycoprotein 1)
- MASP2 (MBL associated serine protease 2)
- SLC26A1 (solute carrier family 26 member 1)
- DCXR (dicarbonyl and L-xylulose reductase)
- F12 (coagulation factor XII)
- ITIH1 (inter-alpha-trypsin inhibitor heavy chain 1)
- HAO1 (hydroxyacid oxidase 1)
- IZUMO4 (IZUMO family member 4)
- HPD (4-hydroxyphenylpyruvate dioxygenase)
- FRAT1 (FRAT regulator of Wnt signaling pathway 1)
- CFHR2 (complement factor H related 2)
- ACAA1 (acetyl-CoA acyltransferase 1)
- CYP2D6 (cytochrome P450 family 2 subfamily D member 6 (gene/pseudogene))
- OCEL1 (occludin/ELL domain containing 1)
- SLC25A47 (solute carrier family 25 member 47)
- UGT2B4 (UDP glucuronosyltransferase family 2 member B4)
- C16orf86 (chromosome 16 open reading frame 86)
- IGFALS (insulin like growth factor binding protein acid labile subunit)
- CFHR5 (complement factor H related 5)
- SAP25 (Sin3A associated protein 25)
- F13B (coagulation factor XIII B chain)
- SLC23A1 (solute carrier family 23 member 1)
- FCN2 (ficolin 2)
- NADK (NAD kinase)
- PGLYRP2 (peptidoglycan recognition protein 2)
- AFM (afamin)
- GLYCTK (glycerate kinase)
- AP000347
- KDM8 (lysine demethylase 8 (putative))
- HPX (hemopexin)
- ITIH3 (inter-alpha-trypsin inhibitor heavy chain 3)
- LIME1 (Lck interacting transmembrane adaptor 1)
- SAXO4 (stabilizer of axonemal microtubules 4)
- TUT1 (terminal uridylyl transferase 1, U6 snRNA-specific)
- SULT1A2 (sulfotransferase family 1A member 2)
- TYK2 (tyrosine kinase 2)
- SLC25A42 (solute carrier family 25 member 42)
- SLC22A1 (solute carrier family 22 member 1)
- ITIH4 (inter-alpha-trypsin inhibitor heavy chain 4)
- APCS (amyloid P component, serum)
- CCDC154 (coiled-coil domain containing 154)
- UGT2B10 (UDP glucuronosyltransferase family 2 member B10)
- DIO1 (iodothyronine deiodinase 1)
- ZBTB48 (zinc finger and BTB domain containing 48)
- TIGD3 (tigger transposable element derived 3)
- LMNTD2 (lamin tail domain containing 2)
